Organism: Homo sapiens
Source: Enrichr library lncHUB lncRNA Co-Expression
Set type: genes whose expression correlates most with the named gene across public RNA-seq samples
Resource: https://amp.pharm.mssm.edu/lnchub/

Genes (100):
- RBBP4 (RB binding protein 4, chromatin remodeling factor)
- UGT2A1 (UDP glucuronosyltransferase family 2 member A1 complex locus)
- MANEAL (mannosidase endo-alpha like)
- SYCP1 (synaptonemal complex protein 1)
- DOK6 (docking protein 6)
- TLX3 (T cell leukemia homeobox 3)
- SLC36A4 (solute carrier family 36 member 4)
- PDXP (pyridoxal phosphatase)
- HCN1 (hyperpolarization activated cyclic nucleotide gated potassium channel 1)
- COX4I2 (cytochrome c oxidase subunit 4I2)
- ENO2 (enolase 2)
- AGBL4 (AGBL carboxypeptidase 4)
- CACNA1A (calcium voltage-gated channel subunit alpha1 A)
- INSM1 (INSM transcriptional repressor 1)
- ISL1 (ISL LIM homeobox 1)
- TMC2 (transmembrane channel like 2)
- CBFA2T2 (CBFA2/RUNX1 partner transcriptional co-repressor 2)
- SNCAIP (synuclein alpha interacting protein)
- CACNA2D1 (calcium voltage-gated channel auxiliary subunit alpha2delta 1)
- ASCL1 (achaete-scute family bHLH transcription factor 1)
- AMPD2 (adenosine monophosphate deaminase 2)
- ASXL3 (ASXL transcriptional regulator 3)
- PSIP1 (PC4 and SRSF1 interacting protein 1)
- UCHL1 (ubiquitin C-terminal hydrolase L1)
- TMEM145 (transmembrane protein 145)
- RALYL (RALY RNA binding protein like)
- NOL4 (nucleolar protein 4)
- CABP1 (calcium binding protein 1)
- C7orf33 (chromosome 7 open reading frame 33)
- TUBB3 (tubulin beta 3 class III)
- ZNF215 (zinc finger protein 215)
- KRT40 (keratin 40)
- SMAD9 (SMAD family member 9)
- KCNK9 (potassium two pore domain channel subfamily K member 9)
- MAB21L1 (mab-21 like 1)
- KISS1R (KISS1 receptor)
- CTXN2 (cortexin 2)
- SOBP (sine oculis binding protein homolog)
- CELF3 (CUGBP Elav-like family member 3)
- CHRNB2 (cholinergic receptor nicotinic beta 2 subunit)
- RASD2 (RASD family member 2)
- PHF10 (PHD finger protein 10)
- PCDH11X (protocadherin 11 X-linked)
- CCDC184 (coiled-coil domain containing 184)
- PCSK1N (proprotein convertase subtilisin/kexin type 1 inhibitor)
- CHGA (chromogranin A)
- ARC (activity regulated cytoskeleton associated protein)
- TENM3 (teneurin transmembrane protein 3)
- HMGCLL1 (3-hydroxy-3-methylglutaryl-CoA lyase like 1)
- PARD6A (par-6 family cell polarity regulator alpha)
- VWDE (von Willebrand factor D and EGF domains)
- FAM163B (family with sequence similarity 163 member B)
- WEE2 (WEE2 oocyte meiosis inhibiting kinase)
- CPLX2 (complexin 2)
- NEUROD4 (neuronal differentiation 4)
- EGR4 (early growth response 4)
- GSE1 (Gse1 coiled-coil protein)
- GRIP1 (glutamate receptor interacting protein 1)
- ADORA2A (adenosine A2a receptor)
- GHRH (growth hormone releasing hormone)
- FIMP1 (fertilization-influencing membrane protein 1)
- GRP (gastrin releasing peptide)
- PCDH11Y (protocadherin 11 Y-linked)
- CAMK2B (calcium/calmodulin dependent protein kinase II beta)
- TEX29 (testis expressed 29)
- KCNA1 (potassium voltage-gated channel subfamily A member 1)
- DACT1 (dishevelled binding antagonist of beta catenin 1)
- MCHR2 (melanin concentrating hormone receptor 2)
- INA (internexin neuronal intermediate filament protein alpha)
- UGT2A2 (UDP glucuronosyltransferase family 2 member A2)
- TLCD3B (TLC domain containing 3B)
- CNIH2 (cornichon family AMPA receptor auxiliary protein 2)
- ZFHX2 (zinc finger homeobox 2)
- CPLX3 (complexin 3)
- RD3 (RD3 regulator of GUCY2D)
- CDKAL1 (CDKAL1 threonylcarbamoyladenosine tRNA methylthiotransferase)
- CDH23 (cadherin related 23)
- GPR6 (G protein-coupled receptor 6)
- NPAS4 (neuronal PAS domain protein 4)
- FAM194C (family with sequence similarity 194 member C)
- CPT1C (carnitine palmitoyltransferase 1C)
- STMN1 (stathmin 1)
- RIMKLA (ribosomal modification protein rimK like family member A)
- CDK5R2 (cyclin dependent kinase 5 regulatory subunit 2)
- JAM3 (junctional adhesion molecule 3)
- POU4F2 (POU class 4 homeobox 2)
- XKR7 (XK related 7)
- KCNH5 (potassium voltage-gated channel subfamily H member 5)
- MARCHF4 (membrane associated ring-CH-type finger 4)
- SPHKAP (SPHK1 interactor, AKAP domain containing)
- KCNJ6 (potassium inwardly rectifying channel subfamily J member 6)
- PRLHR (prolactin releasing hormone receptor)
- MS4A15 (membrane spanning 4-domains A15)
- HSF2 (heat shock transcription factor 2)
- DGKK (diacylglycerol kinase kappa)
- RAB39A (RAB39A, member RAS oncogene family)
- SLC29A4 (solute carrier family 29 member 4)
- GNG4 (G protein subunit gamma 4)
- CCDC181 (coiled-coil domain containing 181)
- KCNH2 (potassium voltage-gated channel subfamily H member 2)

Set: LINC02500
